Organism: Saccharomyces cerevisiae S288C
Source: Gene Ontology annotations
Aspect: biological process
Evidence codes: IBA biological aspect of ancestor; IMP mutant phenotype

Genes annotated directly (3):
- AIF1 (Aif1p): involved in, IMP PMID:15381687; IBA
- NDI1 (NADH-ubiquinone reductase (H(+)-translocating) NDI1): involved in, IMP PMID:16436509
- STE20 (mitogen-activated protein kinase kinase kinase kinase STE20): involved in, IMP PMID:15652479

GO term: positive regulation of apoptotic process
Any process that activates or increases the frequency, rate or extent of cell death by apoptotic process.
Identifier: GO:0043065
Synonyms: up regulation of apoptosis; up-regulation of apoptosis; upregulation of apoptosis
Parent terms: is a regulation of apoptotic process; is a positive regulation of programmed cell death
Regulates: positively regulates apoptotic process
